Gene list: Pollen_tube
Species: Homo sapiens
Database: Enrichr library Jensen TISSUES
Set type: genes or proteins expressed in a tissue or cell type
Resource: http://tissues.jensenlab.org/

Genes (20):
AGPS AP1M1 CUL1 DNAAF10 DNAJC10 EIF3H GNL1 HINT2 LSM4 MCF2L2 MIEF1 OPN1LW RBX1 RIC3 SKP1 SLF1 STIL TPST1 TTC1 TXK
